Set: ABC-1
Species: Homo sapiens
Database: Harmonizome dataset Klijn et al., Nat. Biotechnol., 2015 Cell Line Gene Mutation Profiles
Set type: cell line
Association: gene-cell line associations by mutation of gene in cell line
Measurement: single nucleotide polymorphism by microarray

Genes (126):
- ACACA (acetyl-CoA carboxylase alpha)
- ACLY (ATP citrate lyase)
- ALPG (alkaline phosphatase, germ cell)
- ALS2 (alsin Rho guanine nucleotide exchange factor ALS2)
- AMER1 (APC membrane recruitment protein 1)
- ARAP2 (ArfGAP with RhoGAP domain, ankyrin repeat and PH domain 2)
- ARHGAP21 (Rho GTPase activating protein 21)
- ARHGEF16 (Rho guanine nucleotide exchange factor 16)
- ATG10 (autophagy related 10)
- BAG1 (BAG cochaperone 1)
- BICD2 (BICD cargo adaptor 2)
- CABIN1 (calcineurin binding protein 1)
- CBL (Cbl proto-oncogene)
- CCAR2 (cell cycle and apoptosis regulator 2)
- CCDC102A (coiled-coil domain containing 102A)
- CCDC120 (coiled-coil domain containing 120)
- CCNT1 (cyclin T1)
- CCSER2 (coiled-coil serine rich protein 2)
- CENPB (centromere protein B)
- CEP192 (centrosomal protein 192)
- CEP290 (centrosomal protein 290)
- CHFR (checkpoint with forkhead and ring finger domains)
- COL12A1 (collagen type XII alpha 1 chain)
- CRYBG3 (crystallin beta-gamma domain containing 3)
- DALRD3 (DALR anticodon binding domain containing 3)
- DHRS2 (dehydrogenase/reductase 2)
- DMKN (dermokine)
- DNAAF5 (dynein axonemal assembly factor 5)
- DNAJC13 (DnaJ heat shock protein family (Hsp40) member C13)
- DNAJC21 (DnaJ heat shock protein family (Hsp40) member C21)
- DTWD2 (DTW motif tRNA-uridine aminocarboxypropyltransferase 2)
- EARS2 (glutamyl-tRNA synthetase 2, mitochondrial)
- EDRF1 (erythroid differentiation regulatory factor 1)
- EGF (epidermal growth factor)
- EIF2B2 (eukaryotic translation initiation factor 2B subunit beta)
- ELF5 (E74 like ETS transcription factor 5)
- EML6 (EMAP like 6)
- ENOSF1 (enolase superfamily member 1)
- EPHA2 (EPH receptor A2)
- EPHX1 (epoxide hydrolase 1)
- FANCM (FA complementation group M)
- GCN1 (GCN1 activator of EIF2AK4)
- GNL3L (G protein nucleolar 3 like)
- GSK3A (glycogen synthase kinase 3 alpha)
- HEATR1 (HEAT repeat containing 1)
- HES6 (hes family bHLH transcription factor 6)
- HK2 (hexokinase 2)
- HYOU1 (hypoxia up-regulated 1)
- IFT172 (intraflagellar transport 172)
- IL36RN (interleukin 36 receptor antagonist)
- ITGB4 (integrin subunit beta 4)
- KAAG1 (kidney associated DCDC2 antisense RNA 1)
- KNL1 (kinetochore scaffold 1)
- KRT80 (keratin 80)
- LHX4 (LIM homeobox 4)
- LONP1 (lon peptidase 1, mitochondrial)
- LRCH3 (leucine rich repeats and calponin homology domain containing 3)
- LRIG3 (leucine rich repeats and immunoglobulin like domains 3)
- LTA4H (leukotriene A4 hydrolase)
- MAN2B1 (mannosidase alpha class 2B member 1)
- MBD3 (methyl-CpG binding domain protein 3)
- MECR (mitochondrial trans-2-enoyl-CoA reductase)
- MEF2D (myocyte enhancer factor 2D)
- METTL22 (methyltransferase 22, Kin17 lysine)
- MFSD6 (major facilitator superfamily domain containing 6)
- MICAL3 (microtubule associated monooxygenase, calponin and LIM domain containing 3)
- MICALL2 (MICAL like 2)
- MKRN2 (makorin ring finger protein 2)
- MMS22L (MMS22 like, DNA repair protein)
- MSH3 (mutS homolog 3)
- MTIF2 (mitochondrial translational initiation factor 2)
- MUC20 (mucin 20, cell surface associated)
- MYH14 (myosin heavy chain 14)
- NHSL1 (NHS like 1)
- NLK (nemo like kinase)
- NOL10 (nucleolar protein 10)
- NSD1 (nuclear receptor binding SET domain protein 1)
- NT5DC2 (5'-nucleotidase domain containing 2)
- NUCB1 (nucleobindin 1)
- ORC1 (origin recognition complex subunit 1)
- PASK (PAS domain containing serine/threonine kinase)
- PCYOX1 (prenylcysteine oxidase 1)
- PFKL (phosphofructokinase, liver type)
- PNISR (PNN interacting serine and arginine rich protein)
- POLE (DNA polymerase epsilon, catalytic subunit)
- PPP1R9A (protein phosphatase 1 regulatory subunit 9A)
- PPP6R1 (protein phosphatase 6 regulatory subunit 1)
- PRKDC (protein kinase, DNA-activated, catalytic subunit)
- PRORP (protein only RNase P catalytic subunit)
- PTPN14 (protein tyrosine phosphatase non-receptor type 14)
- RAB4B (RAB4B, member RAS oncogene family)
- RAB8B (RAB8B, member RAS oncogene family)
- RC3H1 (ring finger and CCCH-type domains 1)
- RFX5 (regulatory factor X5)
- RNF43 (ring finger protein 43)
- ROCK1 (Rho associated coiled-coil containing protein kinase 1)
- RPF1 (ribosome production factor 1 homolog)
- RSL1D1 (ribosomal L1 domain containing 1)
- RUNX1 (RUNX family transcription factor 1)
- SEPTIN9 (septin 9)
- SETD9 (SET domain containing 9)
- SLC27A3 (solute carrier family 27 member 3)
- SLK (STE20 like kinase)
- SMAD7 (SMAD family member 7)
- SRD5A3 (steroid 5 alpha-reductase 3)
- SUGP2 (SURP and G-patch domain containing 2)
- SYDE2 (synapse defective Rho GTPase homolog 2)
- TCF25 (TCF25 ribosome quality control complex subunit)
- TERF2IP (TERF2 interacting protein)
- THADA (THADA armadillo repeat containing)
- TMEM248 (transmembrane protein 248)
- TMEM59 (transmembrane protein 59)
- TP53 (tumor protein p53)
- TRADD (TNFRSF1A associated via death domain)
- UTRN (utrophin)
- VASN (vasorin)
- VPS13D (vacuolar protein sorting 13 homolog D)
- VPS9D1 (VPS9 domain containing 1)
- YEATS2 (YEATS domain containing 2)
- YLPM1 (YLP motif containing 1)
- ZNF227 (zinc finger protein 227)
- ZNF235 (zinc finger protein 235)
- ZNF615 (zinc finger protein 615)
- ZNF638 (zinc finger protein 638)
- ZNF710 (zinc finger protein 710)
- ZNF76 (zinc finger protein 76)
